Organism: Homo sapiens
Source: Harmonizome dataset InterPro Predicted Protein Domain Annotations
Set type: protein domain
Association: protein-protein domain associations by sequence similarity to domain signatures
Measurement: association by computational motif search

Genes (160):
ALCAM AMIGO1 AXL BCAN BTN1A1 BTN2A1 BTN2A2 BTN3A1 BTN3A2 BTN3A3 BTNL2 BTNL3 BTNL8 BTNL9 CADM1 CADM2 CADM3 CADM4 CD101 CD2 CD226 CD274 CD276 CD28 CD300A
CD300C CD300E CD300LB CD300LD CD300LF CD300LG CD33 CD4 CD48 CD7 CD79A CD79B CD80 CD83 CD86 CD8A CD8B CEACAM1 CEACAM16 CEACAM19 CEACAM21 CEACAM3 CEACAM4 CEACAM5 CEACAM6
CEACAM7 CEACAM8 CLMP CRTAM CTLA4 CXADR ERMAP ESAM F11R FCAMR GPA33 HAPLN1 HAPLN2 HAPLN3 HAPLN4 HAVCR1 HAVCR2 HEPACAM HEPACAM2 HHLA2 IGLON5 IGSF11 IGSF21 IGSF3 IGSF6
IGSF8 IGSF9B JAM2 JAM3 JAML KDR LOC102723996 LY6G6F MCAM MOG MPZ MPZL1 MPZL2 MPZL3 MXRA8 NCAN NCR2 NCR3 NECTIN1 NECTIN2 NECTIN3 NECTIN4 NPHS1 PDCD1 PIGR
PILRA PILRB PSG1 PSG11 PSG2 PSG3 PSG4 PSG5 PSG6 PSG7 PSG8 PSG9 PTGFRN PVR SCN2B SCN3B SCN4B SEMA3D SIGLEC1 SIGLEC10 SIGLEC11 SIGLEC12 SIGLEC14 SIGLEC15 SIGLEC5
SIGLEC6 SIGLEC7 SIGLEC8 SIGLEC9 SIRPA SIRPB1 SIRPB2 SIRPD SIRPG SLAMF6 SLAMF7 SLAMF9 SNHG28 TAPBPL TIGIT TIMD4 TREM1 TREM2 TREML1 TREML2 TREML4 VCAN VPREB1 VPREB3 VSIG1
VSIG10 VSIG2 VSIG4 VSIR VSTM2A VSTM2B VSTM2L VSTM4 VSTM5 VTCN1

Set: Immunoglobulin V-set domain
Link: https://www.ebi.ac.uk/interpro/entry/IPR013106
